Gene list: negative regulation of synaptic transmission, gabaergic
Species: Homo sapiens
Database: Harmonizome dataset GO Biological Process Annotations
Description: Any process that stops, prevents, or reduces the frequency, rate or extent of GABAergic synaptic transmission, the process of communication from a neuron to another neuron across a synapse using the neurotransmitter gamma-aminobutyric acid (GABA). (Gene Ontology, GO_0032229)
Link: http://amigo.geneontology.org/amigo/term/GO:0032229
Set type: biological process
Association: gene-biological process associations from curated gene annotations
Measurement: association by literature curation

Genes (7):
- STXBP1 (syntaxin binding protein 1)
- HTR1B (5-hydroxytryptamine receptor 1B)
- CNR2 (cannabinoid receptor 2)
- SLC6A1 (solute carrier family 6 member 1)
- ADORA1 (adenosine A1 receptor)
- NPY5R (neuropeptide Y receptor Y5)
- BDNF (brain derived neurotrophic factor)
